# dosage compensation by inactivation of X chromosome

Organism: Macaca mulatta
Source: Gene Ontology annotations
Aspect: biological process
Evidence codes: IEA electronic annotation

Compensating for the two-fold variation in X-chromosome:autosome ratios between sexes by heterochromatin formation leading to a global inactivation of all, or most of, the genes on one of the X-chromosomes in the XX sex.

Genes annotated directly: involved in, IEA (10):
SMCHD1 YTHDC1 MACROH2A2 KAT8 MACROH2A1 RBM15 METTL3 LRIF1 HNRNPU RBM15B

Further genes annotated to more specific terms (8):
PCGF5, RLIM, HNRNPK, CDYL, HDAC3, SPEN, LBR, PCGF3

Identifier: GO:0009048
Synonyms: X chromosome inactivation
Parent terms: is a sex-chromosome dosage compensation; is a heterochromatin formation
Child terms with annotated genes: random inactivation of X chromosome (9)
